microRNA set: TCF12
Species: Homo sapiens
Database: miEAA, miRTarBase mature

microRNAs (10):
- hsa-miR-139-5p
- hsa-miR-204-5p
- hsa-miR-211-5p
- hsa-miR-26b-5p
- hsa-miR-8485
- hsa-miR-375-3p
- hsa-miR-33a-3p
- hsa-miR-1224-3p
- hsa-miR-548v
- hsa-miR-155-5p
